3-methylcrotonyl CoA carboxylase 1 deficiency pathway
Homo sapiens, Rat Genome Database Pathway Ontology annotations

An inheritied condition resulting from alterations in the degradation of branched-chain amino acid due to defects in the alpha subunit of methylcrotonyl CoA carboxylase (MCCC1). MCCC is a biotin-requiring enzyme in the mitochondria.

Identifier: PW:0002576
Parent terms: is a inborn error of urea cycle pathway
Evidence codes: EXP inferred from experiment

Genes annotated directly: EXP from SMPDB (30):
- DBT (dihydrolipoamide branched chain transacylase E2)
- MCCC1 (methylcrotonyl-CoA carboxylase subunit 1)
- BCKDHB (branched chain keto acid dehydrogenase E1 subunit beta)
- ACAD8 (acyl-CoA dehydrogenase family member 8)
- PCCA (propionyl-CoA carboxylase subunit alpha)
- MMUT (methylmalonyl-CoA mutase)
- ACAT1 (acetyl-CoA acetyltransferase 1)
- MCCC2 (methylcrotonyl-CoA carboxylase subunit 2)
- ECHS1 (enoyl-CoA hydratase, short chain 1)
- HIBCH (3-hydroxyisobutyryl-CoA hydrolase)
- AOX1 (aldehyde oxidase 1)
- BCKDHA (branched chain keto acid dehydrogenase E1 subunit alpha)
- HMGCL (3-hydroxy-3-methylglutaryl-CoA lyase)
- ACADSB (acyl-CoA dehydrogenase short/branched chain)
- ALDH6A1 (aldehyde dehydrogenase 6 family member A1)
- ALDH2 (aldehyde dehydrogenase 2 family member)
- BCAT1 (branched chain amino acid transaminase 1)
- HMGCS2 (3-hydroxy-3-methylglutaryl-CoA synthase 2)
- ACADM (acyl-CoA dehydrogenase medium chain)
- HSD17B10 (hydroxysteroid 17-beta dehydrogenase 10)
- ACADS (acyl-CoA dehydrogenase short chain)
- ABAT (4-aminobutyrate aminotransferase)
- MCEE (methylmalonyl-CoA epimerase)
- DLD (dihydrolipoamide dehydrogenase)
- AUH (AU RNA binding methylglutaconyl-CoA hydratase)
- OXCT1 (3-oxoacid CoA-transferase 1)
- ACAA2 (acetyl-CoA acyltransferase 2)
- PCCB (propionyl-CoA carboxylase subunit beta)
- IVD (isovaleryl-CoA dehydrogenase)
- HIBADH (3-hydroxyisobutyrate dehydrogenase)
